Organism: Homo sapiens
Source: ChEA3 tissue library, lymphatic
Content: genes co-expressed with the factor in samples of this tissue

Co-expressed genes (300):
AADAC, GYS2, PRODH2, F2, MTTP, APOH, ANGPTL3, TFR2, AFM, PLG, RBP4, ADH4, ADH1A, ADH1C, HABP2, F7, FGL1, ASGR1, SERPINA4, FMO3, SLCO1B1, GLTPD2, KLKB1, SLC17A1, SLC67A1,
RP11-740C1.2, ITIH1, PKLR, CPB2, F11, F13B, ITIH2, TM4SF5, AMBP, AKR1C4, GPRC5C, UGT1A9, SLC17A3, TF, AKR1B10, TAFA5, AHSG, CES2, DAO, SLC2A2, GSTA1, ABCG5, UGT2B4, G6PC1, F9,
SLC1A2, KNG1, CYP4F11, PON3, SAA4, GAMT, SLC6A13, CLRN3, TRIM15, PIPOX, A1CF, ACOX2, PROC, HAO1, MLXIPL, UGT1A4, GC, RP11-404G16.2, APOC4-APOC2, APOA1, FMO5, UGT1A3, SERPINC1, MASP1, PAH,
AC005077.14, TAT, SLC17A4, TRIM55, DCDC2, HPX, APOC3, F5, ARID3C, ABCC2, FTCD, APOC4, ASGR2, F12, C6, NKX1-2, SLCO1B3, PON1, HRG, PGLYRP2, BAAT, ETNPPL, TDO2, ABCG8, ARG1,
PLA2G12B, RP11-618I10.2, CYP4F2, C8G, C2orf72, LECT2, SLC25A15, FGB, HNF1A, ANG, ECHS1, CFHR4, ANXA10, RP11-618I10.1, FGA, C8A, VTN, APCS, APOB, AC007325.4, TM6SF2, AZGP1, CPS1, C4BPA, C4BPB,
GSTA7P, CAMSAP3, ALB, VIL1, APOA2, PAK3, PCK1, C5, HGD, AS3MT, GALNT9, TTR, SERPINA11, HPN, PEPD, UGT2B10, REEP6, CCL15, SLC27A5, PDX1, AC009963.3, FETUB, C2, KRT16P2, GATA4,
BHMT2, CPLX2, LINC03041, FGG, APOA5, MAT1A, ITIH4, TST, SLC33A2, DDX43P3, RP11-545J16.1, USH1C, AGT, ACMSD, FGFR4, MUC13, APOC1, RAP2CP1, SDC1, HJV, KRT16P1, AFP, RNF128, CYP2C18, C3P1,
CFB, CCND2P1, AC007326.12, ORM2, POR, GLYAT, MPST, KRT16P3, RP11-35N6.6, OPRPN, ASL, MGST1, GPR37, CYP4F12, TTPA, GDF15, RP11-132A1.6, RP4-608O15.3, ATP2B2, GJB1, DOK4, TGM3, HAPLN4, CLDN2, CYP4F3,
UGT2A3, SLC43A1, CYP2E1, CYP8B1, ALDOB, ORM1, SERPINA10, MST1, LIPC, C9orf57, TMT1B, BDKRB2, ZMYND15, CLDN14, SLC25A10, CYP4A11, RP11-405A12.1, DCXR, MUC5B, FAM47E-STBD1, PAPPA2, SMLR1, GOT1, MTND4P19, CHST13,
DKK4, AC010091.1, SLC27A2, PROZ, RTP3, RP11-959F10.6, SLCO1C1, STARD10, ADH6, BTBD16, ASS1, SMOC1, LYPD1, SERPINA6, MUC6, CYP17A1, ASPG, GDA, HPD, AKR1B10P1, GCKR, CPN1, ARSL, OAT, RAB17,
NGEF, UGT3A1, CYP4A22, SCCPDH, PRDX4, RP11-299H22.4, CGA, SLC6A12, MMP15, TM4SF4, TMEM161A, LELP1, CRAT, SLC28A1, RIPPLY1, GOLT1A, SERPIND1, ARHGEF16, AGXT, NRTN, RIDA, AGXT2, LDHD, NR1I2, SALL1,
AKR1C2, MST1P2, KAAG1, PLIN5, CTB-96E2.2, RGN, CFI, DMGDH, A1BG, DNAJC22, ACSM2B, EVA1A, SLC16A14, AC005336.4, ANGPTL8, C8B, ABCC6, EHHADH, SLC7A2, C4B, PCK2, RP11-299H22.3, RP11-736N17.9, AGA, ANKS4B

Transcription factor: FOXA3 (forkhead box A3)
